GO term: actin cytoskeleton
Species: Canis lupus familiaris
Database: Gene Ontology annotations
Description: The part of the cytoskeleton (the internal framework of a cell) composed of actin and associated proteins. Includes actin cytoskeleton-associated complexes.
Identifier: GO:0015629
Parent terms: is a cytoskeleton
Child terms with annotated genes: striated muscle thin filament (14); dynactin complex (10); actin filament (79); Arp2/3 protein complex (13); F-actin capping protein complex (5); myosin complex (70); cortical actin cytoskeleton (54); actin filament bundle (61); actomyosin (57); actin-based cell projection (163); postsynaptic actin cytoskeleton (4); presynaptic actin cytoskeleton (1)
Aspect: cellular component
Further genes annotated only to more specific terms: 322
Evidence codes: IBA biological aspect of ancestor; IEA electronic annotation; ISS sequence or structural similarity

Genes annotated directly (4):
- NOSIP (nitric oxide synthase interacting protein): is active in, IEA
- MYH9 (myosin heavy chain 9): located in, IEA; ISS
- ACTB (actin beta): is active in, IBA | located in, ISS
- MYLK3 (myosin light chain kinase 3): colocalizes with, IBA

Genes annotated directly: colocalizes with, IEA (7):
BAIAP2L1, FER, FGR, MSRB1, MYL2, PDXP, TAOK2

Genes annotated directly: is active in, IBA | located in, IEA (58):
A0A8I3NVG1, A0A8I3PC87, A0A8I3PE82, A0A8I3PSU8, A0A8I3PUS9, A0A8I3RRG9, A0A8I3RZD0, ABLIM1, ABLIM2, ABLIM3, ACTA2, ARHGAP21, AVIL, BIN3, CALD1, CFL2, CNN2, CNN3, CTTNBP2NL, DENND2A, DMTN, DSTN, FILIP1, FLII, FSCN1,
FSCN2, FSCN3, HAX1, LIMA1, LOC102153978, LOC102154266, LUZP1, MACF1, MTSS2, MYO1A, MYO1B, MYO1D, MYO1E, MYO1F, MYO1G, MYO1H, MYO5B, MYO5C, MYO6, MYOZ2, MYOZ3, OPHN1, PARVG, PEAK3, SCIN,
SRCIN1, SVIL, SYNPO, SYNPO2, SYNPO2L, TAGLN3, TRIOBP, VIL1

Genes annotated directly: is active in, IBA (16):
A0A8I3PK73 A0A8I3RPA5 ACTA1 ACTBL2 ACTG1 ACTG2 ACTL11 ACTL8 ACTL9 ACTRT2 ACTRT3 ARHGAP36 ESPNL FILIP1L LIMD2 MYO7A

Genes annotated directly: located in, IEA (93):
PKNOX2, NCOA5, SAMD14, MYO1C, HSPB7, SMTN, EZR, LMO7, DST, ARPC5, MYRIP, PPP1R9A, KPTN, ABRA, TAGLN2, ARHGAP33, CATIP, KLHL2, TTC17, CGNL1, USH1G, AFAP1, ARHGAP32, ARPC1A, FKBP15,
FAM107A, ARPC4, ARC, CDC42EP3, VASP, A0A8I3S585, CTNNA2, A0A8I3NGQ0, RINL, ARPC5L, CAPG, FHL2, AKAP13, PPP1R9B, ARPC2, UTRN, ARSJ, PARVA, MYO5A, GAS2L3, ABL1, GBP1, LIMCH1, PDLIM2, MPRIP,
NEXN, CORO1A, ACTN3, CDC42EP1, RND1, MYLK, MTSS1, IQGAP1, CFL1, RFLNB, STOML2, CTNNA1, TTN, ABL2, CNN1, ANLN, MYOZ1, GSN, IQGAP2, PDLIM1, SPECC1L, ARHGAP35, RAB5A, CDH1, SEPTIN7,
ZYX, MYO3A, GABARAP, PARVB, SPTB, PALMD, MYO19, CORO1C, AHNAK, VILL, A0A8I3PC97, ARPC1B, PRKRIP1, SNCA, DHX9, VCL, FMN2, DBN1
